# intrinsic apoptotic signaling pathway in response to DNA damage (GO:0008630)

Organism: Danio rerio
Source: FishEnrichr library GO Biological Process 2018
Set type: genes annotated to a Gene Ontology biological process

Genes (26):
atm atr bag6l baxa baxb bcl2a bcl2b bcl2l1 bcl2l10 bcl2l16 boka bokb brca2 casp2 casp9 chek1 crip1 mcl1a mcl1b msh2 msh6 phlda3 pycard tp53 xrcc5
zgc:153993
